Congenital Nonbullous Ichthyosiform Erythroderma
Homo sapiens, DisGeNET, curated associations

UMLS: C0079154
Class: Disease or Syndrome

Associated genes (11):
- TGM1 (transglutaminase 1): score 1.00; CTD, GENOMICS_ENGLAND, ORPHANET; 2 papers
- PNPLA1 (patatin like domain 1, omega-hydroxyceramide transacylase): score 0.78; GENOMICS_ENGLAND, ORPHANET; 1 papers
- ALOX12B (arachidonate 12-lipoxygenase, 12R type): score 0.75; CTD, GENOMICS_ENGLAND, ORPHANET; 5 papers
- ABCA12 (ATP binding cassette subfamily A member 12): score 0.70; CTD, GENOMICS_ENGLAND, ORPHANET; 5 papers
- NIPAL4 (NIPA like domain containing 4): score 0.68; GENOMICS_ENGLAND, ORPHANET; 2 papers
- ALOXE3 (arachidonate epidermal lipoxygenase 3): score 0.65; CTD, ORPHANET; 5 papers
- CYP4F22 (cytochrome P450 family 4 subfamily F member 22): score 0.65; GENOMICS_ENGLAND, ORPHANET; 1 papers
- LIPN (lipase family member N): score 0.50; GENOMICS_ENGLAND, ORPHANET; 1 papers
- CERS3 (ceramide synthase 3): score 0.33; ORPHANET; 1 papers
- SULT2B1 (sulfotransferase family 2B member 1): score 0.31; ORPHANET; 1 papers
- SDR9C7 (short chain dehydrogenase/reductase family 9C member 7): score 0.31; ORPHANET; 2 papers
